dimethylglycine dehydrogenase deficiency
Homo sapiens, GenCC gene-disease validity submissions

Identifier: MONDO:0011610

Genes (1):
- DMGDH (dimethylglycine dehydrogenase): limited (autosomal recessive, ClinGen) PMID:9398858 PMID:10102904; limited (autosomal recessive, Labcorp Genetics (formerly Invitae)) PMID:11231903 PMID:18937046; supportive (autosomal recessive, Orphanet) PMID:11231903; limited (autosomal recessive, PanelApp Australia) PMID:11231903 PMID:18937046
